Panel: Heterotaxy
Organism: Homo sapiens
Source: PanelApp Australia gene panels (green: diagnostic grade; amber: borderline; red: low evidence)
This panel was developed and is maintained by VCGS. This panel has been compared against the Genomics England PanelApp 'Laterality disorders and isomerism' panel V1.19, with all discrepancies resolved and reciprocal feedback provided to Genomics England.
Parent terms: is a Dysmorphic and congenital abnormality syndromes

Genes on the panel (68):
- DNAAF19 (dynein axonemal assembly factor 19): green, (biallelic; Ciliary dyskinesia, primary, 17, MIM# 614679) PMID:22581229 PMID:32447765
- NME8 (NME/NM23 family member 8): red, (biallelic; Ciliary dyskinesia, primary, 6, MIM# 610852) PMID:17360648 PMID:31966386
- ODAD4 (outer dynein arm docking complex subunit 4): green, (biallelic; Ciliary dyskinesia, primary, 35 (MIM#617092)) PMID:27486780 PMID:31765523
- CIROZ (ciliated left-right organizer protein containing ZP-N domains): green, (biallelic; Heterotaxy, visceral, MONDO:0018677, CIROZ-related) PMID:39753129
- TTC21B (tetratricopeptide repeat domain 21B): red, (biallelic; Heterotaxy) PMID:33547761
- DAW1 (dynein assembly factor with WD repeats 1): green, (biallelic; Primary ciliary dyskinesia, with or without heterotaxy, MIM#620570) PMID:36074124
- DNAAF4 (dynein axonemal assembly factor 4): green, (biallelic; Ciliary dyskinesia, primary, 25, MIM# 615482) PMID:23872636
- CFAP52 (cilia and flagella associated protein 52): green, (biallelic; Heterotaxy, visceral, 10, autosomal, with male infertility, MIM#619607) PMID:25469542 PMID:33139725
- DNAL1 (dynein axonemal light chain 1): amber, (biallelic; Ciliary dyskinesia, primary, 16, MIM# 614017) PMID:21496787
- RPGR (retinitis pigmentosa GTPase regulator): red, (x-linked; Retinitis pigmentosa 3 (MIM#300029)) PMID:26093275 PMID:31775781
- LRRC56 (leucine rich repeat containing 56): green, (biallelic; Ciliary dyskinesia, primary, 39	618254)
- DNAH6 (dynein axonemal heavy chain 6): red, (biallelic; Heterotaxy, Azoospermia)
- NPHP4 (nephrocystin 4): red, (biallelic; Pleiotropic Heart Malformations (PMID: 22550138)) PMID:22550138
- CIROP (ciliated left-right organizer metallopeptidase): green, (biallelic; Heterotaxy, MONDO:0018677; congenital heart defects) PMID:34903892
- DNAH1 (dynein axonemal heavy chain 1): red, (biallelic; Primary ciliary dyskinesia 7, MONDO:0012748) PMID:24360805
- DNAH5 (dynein axonemal heavy chain 5): green, (biallelic; Ciliary dyskinesia, primary, 3, with or without situs inversus (MIM #608644)) PMID:16627867
- MCIDAS (multiciliate differentiation and DNA synthesis associated cell cycle protein): red, (biallelic; Ciliary dyskinesia, primary, 42 (MIM#618695)) PMID:25048963
- ODAD1 (outer dynein arm docking complex subunit 1): green, (biallelic; Ciliary dyskinesia, primary, 20, MIM# 615067) PMID:23261303 PMID:23261302
- ODAD3 (outer dynein arm docking complex subunit 3): green, (biallelic; Ciliary dyskinesia, primary, 30, MIM# 616037) PMID:25192045 PMID:25224326
- DNAH11 (dynein axonemal heavy chain 11): green, (biallelic; Ciliary dyskinesia, primary, 7, with or without situs inversus, MIM#611884) PMID:12142464 PMID:18022865
- RSPH9 (radial spoke head component 9): red, (biallelic; Ciliary dyskinesia, primary, 12 (MIM#612650)) PMID:19200523
- DNAH2 (dynein axonemal heavy chain 2): red, (biallelic; Hydrops; complex congenital heart disease) PMID:32732226
- CCDC40 (coiled-coil domain 40 molecular ruler complex subunit): green, (biallelic; Ciliary dyskinesia, primary, 15, MIM#613808) PMID:21131974 PMID:23255504
- DNAAF11 (dynein axonemal assembly factor 11): green, (biallelic; Ciliary dyskinesia, primary, 19, MIM# 614935) PMID:23122589 PMID:23891469
- MMP21 (matrix metallopeptidase 21): green, (both monoallelic and biallelic; Heterotaxy, visceral, 7, autosomal,MIM# 616749) PMID:42630107 PMID:40679208
- CFAP45 (cilia and flagella associated protein 45): green, (biallelic; Heterotaxy, visceral, 11, autosomal, with male infertility, MIM#619608) PMID:33139725
- DRC4 (dynein regulatory complex subunit 4): red, (biallelic; Ciliary dyskinesia, primary, 33, MIM# 616726)
- FOXJ1 (forkhead box J1): green, (monoallelic; Ciliary dyskinesia, primary, 43, MIM#618699; Hydrocephalus)
- DNAAF1 (dynein axonemal assembly factor 1): green, (biallelic; Ciliary dyskinesia, primary, 13, MIM# 613193) PMID:19944400 PMID:19944405
- LZTFL1 (leucine zipper transcription factor like 1): amber, (biallelic; Bardet-Biedl syndrome 17 (MIM#615994)) PMID:22510444 PMID:23692385
- RSPH3 (radial spoke head 3): red, (biallelic; Ciliary dyskinesia, primary, 32 (MIM#616481)) PMID:26073779
- CCNO (cyclin O): red, (biallelic; Ciliary dyskinesia, primary, 29, MIM# 615872) PMID:24747639 PMID:24824133
- DAND5 (DAN domain BMP antagonist family member 5): amber, (biallelic; Heterotaxy, visceral, 13, autosomal, MIM#	621079) PMID:36316122 PMID:34215651
- CLXN (calaxin): green, (biallelic; Ciliary dyskinesia, primary, 53, MIM# 620642)
- DRC1 (dynein regulatory complex subunit 1): red, (biallelic; Ciliary dyskinesia, primary, 21, MIM# 615294) PMID:31960620 PMID:32108610
- DNAI2 (dynein axonemal intermediate chain 2): green, (biallelic; Ciliary dyskinesia, primary, 9, with or without situs inversus, MIM# 612444) PMID:18950741 PMID:23261302
- HYDIN (HYDIN axonemal central pair apparatus protein): red, (biallelic; Ciliary dyskinesia, primary, 5 (MIM#08647)) PMID:23022101 PMID:23849777
- RSPH4A (radial spoke head component 4A): red, (biallelic; Ciliary dyskinesia, primary, 11 (MIM#612649)) PMID:25789548
- NODAL (nodal growth differentiation factor): amber, (monoallelic; Heterotaxy, visceral, 5 (MIM#270100)) PMID:9354794 PMID:19064609
- DNAAF5 (dynein axonemal assembly factor 5): green, (biallelic; Ciliary dyskinesia, primary, 18, MIM# 614874) PMID:23040496 PMID:29363216
- TMBIM4 (transmembrane BAX inhibitor motif containing 4): red, (monoallelic; Visceral heterotaxy MONDO:0018677, TMBIM4-related) PMID:40744297 PMID:21282601
- BCL9L (BCL9 like): amber, (biallelic; Heterotaxy; Congenital Heart Disease) PMID:23035047 PMID:8757136
- CCDC57 (coiled-coil domain containing 57): red, (biallelic; Visceral heterotaxy, MONDO:0018677, CCDC57-related) PMID:41758249
- DNAAF6 (dynein axonemal assembly factor 6): green, (x-linked; Ciliary dyskinesia, primary, 36, X-linked (MIM#300991)) PMID:28041644 PMID:24421334
- FGFR4 (fibroblast growth factor receptor 4): red, (monoallelic; Visceral heterotaxy, MONDO:0018677, FGFR4-related) PMID:30564136
- ZIC3 (Zic family zinc finger 3): green, (x-linked; Heterotaxy, visceral, 1, X-linked (MIM#306955)) PMID:27406248 PMID:30120289
- DNAI1 (dynein axonemal intermediate chain 1): green, (biallelic; Ciliary dyskinesia, primary, 1, with or without situs inversus, MIM# 244400) PMID:10577904 PMID:11231901
- CFAP298 (cilia and flagella associated protein 298): green, (biallelic; Ciliary dyskinesia, primary, 26, MIM# 615500) PMID:24094744
- STK36 (serine/threonine kinase 36): red, (biallelic; Ciliary dyskinesia, primary, 46, MIM# 619436) PMID:28543983
- SPAG1 (sperm associated antigen 1): green, (biallelic; Ciliary dyskinesia, primary, 28 (MIM#615505)) PMID:24055112 PMID:32622824
- CFAP53 (cilia and flagella associated protein 53): green, (biallelic; Heterotaxy, visceral, 6, autosomal recessive 614779) PMID:22577226
- RSPH1 (radial spoke head component 1): red, (biallelic; Ciliary dyskinesia, primary, 24 (MIM#615481)) PMID:23993197
- DNAAF3 (dynein axonemal assembly factor 3): green, (biallelic; Ciliary dyskinesia, primary, 2, MIM# 606763) PMID:22387996 PMID:32622824
- PKD1L1 (polycystin 1 like 1, transient receptor potential channel interacting): green, (biallelic; Heterotaxy, visceral, 8, autosomal (MIM#617205); heterotaxy and congenital heart disease without pulmonary ciliary dyskinesia) PMID:27616478 PMID:30664273
- CFAP300 (cilia and flagella associated protein 300): green, (biallelic; Ciliary dyskinesia, primary, 38, MIM# 618063) PMID:29727693 PMID:29727692
- DNAH9 (dynein axonemal heavy chain 9): green, (biallelic; Ciliary dyskinesia, primary, 40	618300) PMID:30471718
- GDF1 (growth differentiation factor 1): green, (both monoallelic and biallelic (but biallelic mutations cause a more severe disease form); Congenital heart defects, multiple types, 6 613854; Right atrial isomerism (Ivemark) 208530) PMID:32144877
- CFC1 (cryptic, EGF-CFC family member 1): green, (monoallelic; Heterotaxy, visceral, 2, autosomal 605376) PMID:31633655 PMID:18162845
- ARL2BP (ARF like GTPase 2 binding protein): amber, (biallelic; Retinitis pigmentosa with or without situs inversus MIM#615434)
- ZMYND10 (zinc finger MYND-type containing 10): green, (biallelic; Ciliary dyskinesia, primary, 22, MIM#615444) PMID:23891471 PMID:23891469
- MNS1 (meiosis specific nuclear structural 1): green, (biallelic; Heterotaxy; male infertility) PMID:31534215 PMID:30148830
- CFAP74 (cilia and flagella associated protein 74): green, (biallelic; ciliary dyskinesia, primary, 49, without situs inversus MONDO:0859353) PMID:32555313 PMID:41078601
- DRC2 (dynein regulatory complex subunit 2): red, (biallelic; Ciliary dyskinesia, primary, 27, MIM# 615504) PMID:23991085 PMID:24094744
- DNAJB13 (DnaJ heat shock protein family (Hsp40) member B13): red, (biallelic; Ciliary dyskinesia, primary, 34, MIM# 617091) PMID:27486783
- ODAD2 (outer dynein arm docking complex subunit 2): green, (biallelic; Ciliary dyskinesia, primary, 23, MIM# 615451) PMID:31765523 PMID:23849778
- CCDC39 (coiled-coil domain 39 molecular ruler complex subunit): green, (biallelic; Ciliary dyskinesia, primary, 14, MIM# 613807) PMID:21131972 PMID:23255504
- CRELD1 (CRELD disulfide isomerase 1): red, (monoallelic; Atrioventricular septal defect, partial, with heterotaxy syndrome 606217) PMID:22740159
- DNAAF2 (dynein axonemal assembly factor 2): green, (biallelic; Ciliary dyskinesia, primary, 10 612518) PMID:19052621 PMID:31107948
